Organism: Drosophila melanogaster
Source: Gene Ontology annotations
Aspect: biological process
Evidence codes: IDA direct assay; IMP mutant phenotype; NAS non-traceable author statement; TAS traceable author statement

Genes annotated directly (32):
- Khc (Kinesin heavy chain): involved in, IMP PMID:8913751
- Adf1 (Adh transcription factor 1): involved in, NAS PMID:11715043
- unc-104 (uncoordinated-104): involved in, IMP PMID:17989365
- Smn (survival motor neuron): involved in, IMP PMID:12783845; IMP PMID:22813737; IMP PMID:23063130; IMP PMID:23063131
- Nlg2 (Neuroligin 2): involved in, IMP PMID:21228178
- Dsk (Drosulfakinin): involved in, IDA PMID:22885328; IMP PMID:22885328
- Fmr1 (Fragile X messenger ribonucleoprotein 1): involved in, IMP PMID:15202995
- dj-1beta (dj-1beta): acts upstream of, IMP PMID:30540251
- ppk26 (pickpocket 26): involved in, IMP PMID:25456135
- Shab (Shaker cognate b): involved in, IMP PMID:16763031
- CCKLR-17D1 (Cholecystokinin-like receptor at 17D1): involved in, IMP PMID:22885328
- sbb (scribbler): involved in, IMP PMID:10880478; TAS PMID:11715043
- NPF (neuropeptide F): involved in, TAS PMID:12848927
- Sh (Shaker): involved in, IMP PMID:16763031
- Gad1 (Glutamic acid decarboxylase 1): involved in, IMP PMID:10939332
- park (parkin): involved in, IMP PMID:27430166
- G9a (G9a): acts upstream of, IMP PMID:21245904
- FMRFaR (FMRFamide Receptor): involved in, IMP PMID:21048131
- Syt1 (Synaptotagmin 1): involved in, IMP PMID:7971978
- ppk (pickpocket): involved in, IMP PMID:12956960; IMP PMID:15202995; IMP PMID:25456135
- FMRFa (FMRFamide): involved in, IDA PMID:21048131
- caz (cabeza): involved in, IMP PMID:22443542
- Tbh (Tyramine beta hydroxylase): involved in, IMP PMID:17638385
- Tmc (Transmembrane channel-like): involved in, IMP PMID:27298354
- drpr (draper): involved in, IMP PMID:12765609
- tn (thin): involved in, IMP PMID:27430166
- MsR2 (Myosuppressin receptor 2): involved in, IMP PMID:21048131
- Eaat1 (Excitatory amino acid transporter 1): involved in, IMP PMID:20980602
- CalpA (Calpain-A): involved in, IMP PMID:26138338
- pain (painless): involved in, IMP PMID:25456135
- for (foraging): involved in, IMP PMID:8506349
- dpn (deadpan): involved in, IMP PMID:1525829

Further genes annotated to more specific terms (3):
- amon (amontillado)
- EcR (Ecdysone receptor)
- lov (jim lovell)

GO term: larval locomotory behavior
Locomotory behavior in a larval (immature) organism.
Identifier: GO:0008345
Synonyms: larval locomotory behaviour
Parent terms: is a locomotory behavior; is a larval behavior
Child terms with annotated genes: larval walking behavior (1); larval wandering behavior (2)
